negative regulation of timing of anagen
Sus scrofa, Gene Ontology annotations

Any process that stops, prevents, or reduces the frequency, rate or extent of timing of anagen, the growth phase of the hair cycle.

Identifier: GO:0051886
Parent terms: is a negative regulation of hair follicle maturation; is a regulation of timing of anagen
Regulates: negatively regulates anagen
Aspect: biological process
Evidence codes: IEA electronic annotation

Genes annotated directly (1):
- FERMT1 (FERM domain containing kindlin 1): involved in, IEA
